thiamine pyrophosphate binding
Rattus norvegicus, Gene Ontology annotations

Binding to thiamine pyrophosphate, the diphosphoric ester of thiamine. Acts as a coenzyme of several (de)carboxylases, transketolases, and alpha-oxoacid dehydrogenases.

Identifier: GO:0030976
Synonyms: aneurine pyrophosphate binding; cocarboxylase binding; diphosphothiamin binding; thiamin pyrophosphate binding; TPP binding
Parent terms: is a vitamin binding; is a anion binding; is a cation binding; is a quaternary ammonium group binding; is a heterocyclic compound binding; is a sulfur compound binding
Aspect: molecular function
Evidence codes: IBA biological aspect of ancestor; IDA direct assay; IEA electronic annotation; ISO sequence orthology; ISS sequence or structural similarity

Genes annotated directly (8):
- Hacl2 (2-hydroxyacyl-CoA lyase 2): enables, IEA
- Ogdhl (oxoglutarate dehydrogenase L): enables, IEA
- Ogdh (oxoglutarate dehydrogenase): enables, IEA; ISS; ISO
- Tkt (transketolase): enables, IDA PMID:16116031; IBA
- Dhtkd1 (dehydrogenase E1 and transketolase domain containing 1): enables, IEA
- Hacl1 (2-hydroxyacyl-CoA lyase 1): enables, IDA PMID:10468558; IEA; IBA; ISO
- Tktl2 (transketolase-like 2): enables, IBA
- Tktl1 (transketolase-like 1): enables, IBA
